cytokine-mediated signaling pathway
Xenopus laevis, Gene Ontology annotations

The series of molecular signals initiated by the binding of a cytokine to a receptor on the surface of a cell, and ending with the regulation of a downstream cellular process, e.g. transcription.

Identifier: GO:0019221
Synonyms: cytokine and chemokine mediated signaling pathway; cytokine mediated signalling pathway
Parent terms: is a cell surface receptor signaling pathway; part of cellular response to cytokine stimulus
Child terms with annotated genes: tumor necrosis factor-mediated signaling pathway (5); interleukin-4-mediated signaling pathway (1); Kit signaling pathway (2); granulocyte colony-stimulating factor signaling pathway (1); chemokine-mediated signaling pathway (4); interleukin-6-mediated signaling pathway (3); ciliary neurotrophic factor-mediated signaling pathway (1); interferon-mediated signaling pathway (3)
Aspect: biological process
Evidence codes: IEA electronic annotation; ISA sequence alignment

Genes annotated directly (1):
- fkbp1a.L (FKBP prolyl isomerase 1A L homeolog): acts upstream of or within, ISA PMID:11341768

Genes annotated directly: acts upstream of or within, IEA (6):
- traf5.L (TNF receptor associated factor 5 L homeolog)
- jak2.L (Janus kinase 2 (a protein tyrosine kinase) L homeolog)
- edar.L (ectodysplasin A receptor L homeolog)
- tyk2.L (tyrosine kinase 2 L homeolog)
- stat2.L (signal transducer and activator of transcription 2 L homeolog)
- edar.S (ectodysplasin A receptor S homeolog)

Further genes annotated to more specific terms (20):
clcf1.L, cxcl12.L, foxc1.L, foxo3.L, gpr35.L, gpr35.S, il6st.L, jagn1.L, kit.L, kit.S, stat1.L, stat1.S, stat3.2.L, stat3.L, stat4.L, stat6.L, traf2.L, traf2.S, traf3.L, traf3.S
